Gene list: GOBP_MRNA_3_END_PROCESSING_BY_STEM_LOOP_BINDING_AND_CLEAVAGE
Species: Homo sapiens
Database: MSigDB 2026.2.Hs, GO biological process
Description: mRNA 3'-end processing by stem-loop binding and cleavage
Exact source: GO:0006398

Members (7):
FIP1L1, ZNF473, LSM10, CPSF3, CPSF2, LSM11, SLBP
